Disease: Burn-McKeown syndrome
Species: Rattus norvegicus
Database: Alliance of Genome Resources disease annotations
Description: A syndrome that is characterized by bilateral choanal atresia, cranio-facial dysmorphism, hearing loss, heart abnormalities, and short stature.
Identifier: DOID:0080695
Synonyms: bilateral choanal atresia, cardiac defects, deafness, and dysmorphic appearance; BMKS; choanal atresia - deafness - cardiac defects - dysmorphism syndrome; CHOANAL ATRESIA-HEARING LOSS-CARDIAC DEFECTS-CRANIOFACIAL DYSMORPHISM SYNDROME; TXNL4A-RELATED CONDITION
Parent terms: is a syndrome; is a Oculootofacial Dysplasia; is a Facies; is a Deafness; is a choanal atresia
Evidence codes: IEA electronic annotation

Associated genes (2):
- Txnl4a (thioredoxin-like 4A): implicated via orthology, IEA based on TXNL4A (Hsa)
- Txnl4b (thioredoxin-like 4B): implicated via orthology, IEA based on DIB1 (Sce)
